Organism: Homo sapiens
Source: miEAA, miRPathDB Reactome mature

microRNAs (2):
hsa-miR-1910-5p hsa-miR-199a-3p

microRNA set: MET interacts with TNS proteins
